Organism: Sus scrofa
Source: Gene Ontology annotations
Aspect: molecular function
Evidence codes: IBA biological aspect of ancestor; IEA electronic annotation

Genes annotated directly (1):
- TAT (tyrosine aminotransferase): enables, IEA; IBA

GO term: L-tyrosine:2-oxoglutarate transaminase activity
Catalysis of the reaction: L-tyrosine + 2-oxoglutarate = 3-(4-hydroxyphenyl)pyruvate + L-glutamate.
Identifier: GO:0004838
Synonyms: L-tyrosine-2-oxoglutarate transaminase activity; L-tyrosine:2-oxoglutarate aminotransferase activity
Parent terms: is a aromatic-amino-acid:2-oxoglutarate transaminase activity
